GO0035634 response to stilbenoid
Homo sapiens, miEAA, miRWalk GO mature

microRNAs (7):
- hsa-let-7b-5p
- hsa-miR-155-5p
- hsa-miR-192-5p
- hsa-miR-193b-3p
- hsa-miR-215-5p
- hsa-miR-26b-5p
- hsa-miR-335-5p
